Organism: Arabidopsis thaliana
Source: Gene Ontology annotations
Aspect: molecular function
Evidence codes: IDA direct assay

Genes annotated directly (1):
- ACD11: enables, IDA PMID:11850411

GO term: sphingomyelin transfer activity
Removes a sphingomyelin from the outer leaflet of a donor membrane, transports it through the aqueous phase while protected in a hydrophobic pocket, and brings it to the outer leaflet of an acceptor membrane.
Identifier: GO:0140338
Synonyms: sphingomyelin carrier activity
Parent terms: is a phospholipid transfer activity; is a sphingolipid transfer activity
